Organism: Mus musculus
Source: CellMarker 2.0
Tissue: Gut
Condition: normal

Marker genes (3):
- Cd4 (CD4 antigen): experiment (PMID 34634036)
- Cd3e (CD3 antigen, epsilon polypeptide): experiment (PMID 34634036)
- Cd8: experiment (PMID 34634036)

Cell type: T cell, Gut
Cell Ontology: CL:0000084
Papers: Using citation tracking for systematic literature searching - study protocol for a scoping review of methodological studies and a Delphi study. PLoS biology 2021 (PMID 34634036)
